# larval antennal lobe projection neuron

Organism: Drosophila melanogaster
Source: Alliance of Genome Resources curated wild-type expression

An antennal lobe projection neuron that is part of the embryonic/larval brain. These neurons innervate the larval antennal lobe and send an axon to higher brain centers, typically including the larval antennal lobe. The soma of these neurons are located in a single, anterodorsal cluster lateral. Since all inputs to the larval antennal lobe are olfactory (Masuda-Nakagawa et al., 2008), these are olfactory projection neurons.

Genes expressed here (1):
- hth (homothorax): (larval stage, immunohistochemistry) PMID:21801717

Identifier: FBbt:00007225
Synonyms: embryonic/larval antennal lobe projection neuron
Parent terms: is a supraesophageal ganglion neuron; is a antennal lobe projection neuron; is a larval olfactory projection neuron; is a primary interneuron; part of larval brain
